# Positive Regulation of Sodium Ion Export Across Plasma Membrane (GO:1903278)

Organism: Homo sapiens
Source: Enrichr library GO Biological Process 2026
Set type: genes annotated to a Gene Ontology biological process
Resource: http://www.geneontology.org/

Genes (10):
- FXYD1 (FXYD domain containing ion transport regulator 1)
- ATP1B3 (ATPase Na+/K+ transporting subunit beta 3)
- FXYD6 (FXYD domain containing ion transport regulator 6)
- FXYD2 (FXYD domain containing ion transport regulator 2)
- FXYD5 (FXYD domain containing ion transport regulator 5)
- FXYD7 (FXYD domain containing ion transport regulator 7)
- ATP1B2 (ATPase Na+/K+ transporting subunit beta 2)
- ATP1B1 (ATPase Na+/K+ transporting subunit beta 1)
- FXYD4 (FXYD domain containing ion transport regulator 4)
- FXYD3 (FXYD domain containing ion transport regulator 3)
